GO term: GABA catabolic process
Species: Saccharomyces cerevisiae S288C
Database: Gene Ontology annotations
Description: The chemical reactions and pathways resulting in the breakdown of gamma-aminobutyric acid (GABA).
Identifier: GO:0009450
Synonyms: 4-aminobutanoate catabolic process; 4-aminobutanoate catabolism; 4-aminobutyrate catabolic process; 4-aminobutyrate catabolism; GABA catabolism; gamma-aminobutyric acid breakdown
Parent terms: is a amino acid catabolic process; is a non-proteinogenic amino acid catabolic process
Aspect: biological process
Evidence codes: IBA biological aspect of ancestor; IEA electronic annotation; IMP mutant phenotype

Genes annotated directly (2):
- UGA2 (succinate-semialdehyde dehydrogenase (NAD(P)(+))): involved in, IMP PMID:11031268; IMP PMID:3888627; IEA; IBA
- UGA1 (4-aminobutyrate transaminase): involved in, IBA
